Organism: Bos taurus
Source: Gene Ontology annotations
Aspect: biological process
Evidence codes: IEA electronic annotation

Genes annotated directly (2):
- C1QTNF4 (C1q and TNF related 4): involved in, IEA
- RIPK1 (receptor interacting serine/threonine kinase 1): involved in, IEA

GO term: positive regulation of interleukin-6-mediated signaling pathway
Any process that increases the rate, frequency or extent of an interleukin-6-mediated signaling pathway.
Identifier: GO:0070105
Synonyms: positive regulation of IL-6-mediated signaling pathway; positive regulation of interleukin-6-mediated signalling pathway
Parent terms: is a positive regulation of cytokine-mediated signaling pathway; is a regulation of interleukin-6-mediated signaling pathway
Regulates: positively regulates interleukin-6-mediated signaling pathway
